Organism: Macaca mulatta
Source: Gene Ontology annotations
Aspect: molecular function
Evidence codes: IEA electronic annotation

Genes annotated directly (2):
- SLC15A2 (solute carrier family 15 member 2): enables, IEA
- SLC15A1 (solute carrier family 15 member 1): enables, IEA

Further genes annotated to more specific terms (11):
- GJA1 (gap junction protein alpha 1)
- MFSD1 (major facilitator superfamily domain containing 1)
- SLC15A4 (solute carrier family 15 member 4)
- SLC25A39 (solute carrier family 25 member 39)
- ABCC1 (ATP binding cassette subfamily C member 1)
- ABCC5 (ATP binding cassette subfamily C member 5)
- ABCC4 (ATP binding cassette subfamily C member 4)
- SLC13A3 (solute carrier family 13 member 3)
- SLC25A40 (solute carrier family 25 member 40)
- ABCB9 (ATP binding cassette subfamily B member 9)
- SLC15A3 (solute carrier family 15 member 3)

GO term: oligopeptide transmembrane transporter activity
Enables the transfer of oligopeptides from one side of a membrane to the other. Oligopeptides are molecules that contain a small number (2 to 20) of amino-acid residues connected by peptide linkages.
Identifier: GO:0035673
Parent terms: is a transmembrane transporter activity
Child terms with annotated genes: ABC-type oligopeptide transporter activity (1); tripeptide transmembrane transporter activity (8); dipeptide transmembrane transporter activity (5)
